Cyanea capillata: curated Gene Ontology annotations
Source: UniProt-GOA
Evidence codes: EXP inferred from experiment; IDA direct assay

extracellular region (cellular component, GO:0005576)
- P0DUW6 (Toxin CcTX-1): located in, EXP PMID:21333668

nematocyst (cellular component, GO:0042151)
- P0DUW6: located in, EXP PMID:21333668

serine-type endopeptidase inhibitor activity (molecular function, GO:0004867)
- Q6J201 (Serine protease inhibitor): enables, IDA PMID:15362859
